# thorax and anterior abdomen determination

Organism: Bos taurus
Source: Gene Ontology annotations
Aspect: biological process
Evidence codes: IEA electronic annotation

Specification of the central (trunk) regions of the embryo by the gap genes; exemplified in insects by the actions of the Kruppel gene product.

Genes annotated directly (2):
- TIFAB (TIFA inhibitor): involved in, IEA
- NEUROG1 (neurogenin 1): involved in, IEA

Identifier: GO:0007356
Parent terms: is a anterior/posterior pattern specification; part of zygotic determination of anterior/posterior axis, embryo
